microRNA set: CDK8
Species: Homo sapiens
Database: miEAA, NPInter mature

microRNAs (76):
- hsa-miR-548h-5p
- hsa-miR-26b-3p
- hsa-miR-331-3p
- hsa-miR-548c-3p
- hsa-miR-508-3p
- hsa-miR-605-5p
- hsa-miR-4500
- hsa-miR-96-3p
- hsa-miR-548d-3p
- hsa-miR-1305
- hsa-miR-548j-5p
- hsa-miR-1323
- hsa-miR-586
- hsa-miR-548w
- hsa-miR-150-3p
- hsa-miR-548b-3p
- hsa-miR-562
- hsa-miR-509-3p
- hsa-miR-3165
- hsa-miR-559
- hsa-miR-9-3p
- hsa-miR-4325
- hsa-miR-1264
- hsa-miR-515-3p
- hsa-miR-449c-3p
- hsa-miR-498-5p
- hsa-miR-668-3p
- hsa-miR-591
- hsa-miR-548t-5p
- hsa-miR-3146
- hsa-miR-545-3p
- hsa-miR-548i
- hsa-miR-4318
- hsa-miR-193b-3p
- hsa-miR-519e-3p
- hsa-miR-181a-2-3p
- hsa-miR-1256
- hsa-miR-597-5p
- hsa-miR-19b-1-5p
- hsa-miR-30a-3p
- hsa-miR-105-3p
- hsa-miR-664a-3p
- hsa-miR-223-3p
- hsa-miR-26a-2-3p
- hsa-miR-4465
- hsa-miR-622
- hsa-miR-218-1-3p
- hsa-miR-30e-3p
- hsa-miR-30c-1-3p
- hsa-miR-621
- hsa-miR-892a
- hsa-miR-19a-3p
- hsa-miR-33b-3p
- hsa-miR-548a-5p
- hsa-miR-3190-5p
- hsa-miR-548p
- hsa-miR-3148
- hsa-miR-98-5p
- hsa-miR-30b-3p
- hsa-miR-548g-3p
- hsa-miR-140-3p
- hsa-miR-196a-3p
- hsa-miR-1225-3p
- hsa-miR-1914-3p
- hsa-miR-890
- hsa-miR-30d-3p
- hsa-miR-548o-3p
- hsa-miR-33a-3p
- hsa-miR-433-3p
- hsa-miR-363-3p
- hsa-miR-4264
- hsa-miR-4458
- hsa-miR-1297
- hsa-miR-335-3p
- hsa-miR-196b-3p
- hsa-miR-671-3p
